Disease: asphyxia neonatorum
Species: Homo sapiens
Database: Rat Genome Database disease ontology annotations
Description: A respiratory system disease that is characterized by deprivation of oxygen to a newborn infant that lasts long enough during the birth process to cause physical harm, usually to the brain.
Identifier: DOID:11088
Synonyms: asphyxia in liveborn infant; birth asphyxia; Perinatal Asphyxia; postnatal asphyxia
Parent terms: is a respiratory system disease; is a Asphyxia; is a Infant, Newborn, Diseases
Evidence codes: EXP inferred from experiment; IAGP association of genotype and phenotype; IEP expression pattern; ISO sequence orthology

Genes annotated directly (21):
- CAT (catalase): EXP from CTD PMID:17963755
- CERS1 (ceramide synthase 1): ISO PMID:23625371
- CERT1 (ceramide transporter 1): ISO PMID:23625371
- COL1A1 (collagen type I alpha 1 chain): IAGP from ClinVar PMID:25741868
- ERCC2 (ERCC excision repair 2, TFIIH core complex helicase subunit): ISO PMID:9763211
- ERCC3 (ERCC excision repair 3, TFIIH core complex helicase subunit): ISO PMID:9763211
- GPX3 (glutathione peroxidase 3): severity, IEP PMID:18279752
- GSTM1 (glutathione S-transferase mu 1): severity, IAGP PMID:21058530
- GSTT1 (glutathione S-transferase theta 1): severity, IAGP PMID:21058530
- HNRNPK (heterogeneous nuclear ribonucleoprotein K): treatment, ISO PMID:33951501
- HTRA2 (HtrA serine peptidase 2): treatment, ISO PMID:20704803
- MAP2 (microtubule associated protein 2): ISO PMID:21858873
- OSBP (oxysterol binding protein): ISO PMID:23625371
- PDIA3 (protein disulfide isomerase family A member 3): ISO PMID:15453273
- PSEN1 (presenilin 1): EXP from CTD PMID:17963755
- PSEN2 (presenilin 2): EXP from CTD PMID:17963755
- PTGS2 (prostaglandin-endoperoxide synthase 2): EXP from CTD PMID:17963755
- S100B (S100 calcium binding protein B): IEP PMID:14707571
- SOD1 (superoxide dismutase 1): EXP from CTD PMID:17963755
- SOD2 (superoxide dismutase 2): EXP from CTD PMID:17963755
- XRCC1 (X-ray repair cross complementing 1): ISO PMID:9763211
